Organism: Homo sapiens
Source: miEAA, miRTarBase mature

microRNAs (22):
- hsa-miR-1250-3p
- hsa-miR-153-5p
- hsa-miR-196a-5p
- hsa-miR-196b-5p
- hsa-miR-19a-3p
- hsa-miR-19b-3p
- hsa-miR-221-3p
- hsa-miR-3129-3p
- hsa-miR-331-5p
- hsa-miR-3613-3p
- hsa-miR-3927-3p
- hsa-miR-454-3p
- hsa-miR-4738-3p
- hsa-miR-499a-3p
- hsa-miR-499b-3p
- hsa-miR-510-3p
- hsa-miR-513c-5p
- hsa-miR-514b-5p
- hsa-miR-5583-5p
- hsa-miR-580-5p
- hsa-miR-6509-5p
- hsa-miR-6831-5p

microRNA set: SPTSSA
